FOXA1 (forkhead box A1)
Homo sapiens, ChEA3 tissue library, breast

Content: genes co-expressed with the factor in samples of this tissue

Co-expressed genes (300):
FAM120AOS, CDC50B, STARD10, XBP1, GPR160, FBP1, CXXC5, SMARCD2, CERS2, MYO5C, GRHL2, TBC1D30, TTC39A, FAM174B, SLC9A2, ERBB3, EMP2, ZBTB42, GPD1L, CYB561, PLEKHF2, PRMT6, ZMYND11, MCCC2, ESRP2,
ICA1, SPDEF, SMIM14, CACNG4, ZNF687, TSPAN15, C17orf58, CGN, ATXN7L3B, RAB6C, TRIM37, ENSA, ANXA9, TBX2, TSPAN13, PSMD6, CREB3L4, ARFGEF3, GSE1, HMGN1, PPM1H, AKT1, MOAP1, KRT19, GATA3,
ABAT, AP1M2, RAB15, NELFCD, SPOPL, ISOC1, PIAS3, DYNLL2, GFRA1, HEATR6, LARGE1, USP32, CCDC170, MSX2, RPS6KB1, NHERF1, STRBP, APPBP2, CDH1, PPM1D, SLC35A1, ADRA2C, ZNF138, MAZ, TFAP2C,
LRRC37A16P, HIPK1, CDYL2, RAB17, KRT18, BCAS3, DNPEP, IQCE, DHX40, MSI2, PATZ1, MKS1, MAP7, MREG, ESR1, CEP15, CNNM4, TDH, CBFA2T3, NEBL, DDX23, GTF2IP4, SETDB1, MBTPS1, LRRC1,
DLG3, RAB3D, APH1A, SHROOM2, EPCAM, TJP3, KLHL12, TMEM150C, CACNA1H, DNAJC22, JPT2, AP1G1, MTMR4, KLHDC2, GPR27, ZNF512B, TOB1, BAMBI, ATP2C2, PPP1R3D, ERI2, LEO1, ATOSA, SEPHS2, THOC7,
ZNF664, NUDT16L1, TDRD5, ANGEL1, ABCA3, MAGEF1, GREB1, PRRT3, DCPH1, MYB, DDX42, TMBIM6, RNF139, LSM14B, UBFD1, ELAPOR1, TOP2B, TUBD1, DBNDD1, KRT8, NCOA3, RET, VPS45, DOP1B, PCDHA11,
SHTN1, DRC4, B3GALNT1, TM7SF2, SEC16A, SULF2, COIL, ZNF217, ZNRF1, TLK2, GOLGA5, ZSWIM5, PTPA, IDH2, BCAS2, ZFP62, DIDO1, PREX1, NCAM2, VPS52, KMT5B, VAPB, ZNF768, UGDH, ZBTB26,
SLC37A1, ZNF680, MCRS1, CSDE1, SULT2B1, TMEM205, CHD6, SPTSSB, RNF223, EEF1A2, PRPF6, TBC1D9, NUP210, G6PD, OSR2, FLYWCH2, SYTL5, ZNF629, ZNF48, SYNJ2BP, MYEF2, EEIG1, DCLRE1B, ABHD11, TSEN54,
ATP6V1G1, XXBAC-BPG248L24.10, TARBP2, GNAS, BRIP1, ZNF572, GRB2, RAB1B, HACD3, GLYR1, PPP2R2C, DUSP16, PI4KB, AGR2, COPG1, NUDT12, KCTD3, ATP8B1, ATP9A, ST8SIA6, EIF4B, KDM5B, DCAF11, SYTL2, PCDHA7,
SP1, GPHRB, PPP1R13B, KIF22, ILDR1, RMND5B, SUDS3, ZNF467, ARF3, BOLA1, GNA14, RAB11FIP4, GID8, MPP7, CDKN1B, HID1, VTI1B, CLTC, CTPS2, GOLGA1, PKIB, TBK1, USP7, CPT1A, IQANK1,
FTSJ3, LLGL2, EPN3, TMEM268, ACVR1B, ZNF12, TDRKH, CH507-9B2.3, ATP5MC2, INTS2, PCBP2, PSMC5, BMP7, ALDH5A1, LONRF2, SLC7A2, DCAF7, LYSET, PIERCE1, MRFAP1L1, MON2, SPPL2A, TRIQK, NHSL3, EPB41L5,
NSUN7, RMND1, MED13, TSPYL1, NINJ1, AC240274.1, NRAS, SETD3, AMZ1, ASCL2, PCDHA6, CPNE3, SIAH2, UBR7, SUCO, RBM4, GNPNAT1, PKP4, CIPC, TSTD1, ARFGAP2, HOXC13, ACSS3, ADAMTS19, HCN2
